microRNA set: C9orf40
Species: Homo sapiens
Database: miEAA, NPInter mature

microRNAs (44):
hsa-miR-106a-3p, hsa-miR-106b-3p, hsa-miR-1224-3p, hsa-miR-1252-5p, hsa-miR-139-3p, hsa-miR-17-3p, hsa-miR-1912-3p, hsa-miR-20a-3p, hsa-miR-20b-3p, hsa-miR-216b-5p, hsa-miR-223-3p, hsa-miR-302a-3p, hsa-miR-302b-3p, hsa-miR-302c-3p, hsa-miR-302d-3p, hsa-miR-302e, hsa-miR-372-3p, hsa-miR-373-3p, hsa-miR-4316, hsa-miR-512-3p, hsa-miR-513c-5p, hsa-miR-514b-3p, hsa-miR-519d-3p, hsa-miR-519e-3p, hsa-miR-520a-3p,
hsa-miR-520b-3p, hsa-miR-520c-3p, hsa-miR-520d-3p, hsa-miR-520e-3p, hsa-miR-526b-3p, hsa-miR-545-3p, hsa-miR-548a-5p, hsa-miR-548b-3p, hsa-miR-548c-3p, hsa-miR-548d-3p, hsa-miR-548h-5p, hsa-miR-548i, hsa-miR-548j-5p, hsa-miR-548w, hsa-miR-552-3p, hsa-miR-559, hsa-miR-580-3p, hsa-miR-653-5p, hsa-miR-93-3p
